Organism: Macaca mulatta
Source: Gene Ontology annotations
Aspect: biological process
Evidence codes: IBA biological aspect of ancestor; IEA electronic annotation

Genes annotated directly (4):
- LOC706710 (large ribosomal subunit protein mL62): involved in, IBA
- MRRF (mitochondrial ribosome recycling factor): involved in, IBA; IEA
- MTRF1 (mitochondrial translation release factor 1): involved in, IBA; IEA
- MTRF1L (mitochondrial translation release factor 1 like): involved in, IBA; IEA

GO term: mitochondrial translational termination
The process resulting in the release of a polypeptide chain from the ribosome in a mitochondrion, usually in response to a termination codon (note that mitochondria use variants of the universal genetic code that differ between different taxa).
Identifier: GO:0070126
Synonyms: mitochondrial translation termination
Parent terms: is a translational termination; part of mitochondrial translation
